Disease: Chronic urticaria
Species: Homo sapiens
Database: DisGeNET, all sources
UMLS: C0263338
Class: Disease or Syndrome

Score below 0.1, mostly text-mined (39):
- IGHE (immunoglobulin heavy constant epsilon)
- TPO (thyroid peroxidase)
- TPT1 (tumor protein, translationally-controlled 1)
- HT (Hashimoto thyroiditis)
- BTK (Bruton tyrosine kinase)
- SERPING1 (serpin family G member 1)
- CD63 (CD63 molecule)
- CCR5 (C-C motif chemokine receptor 5)
- CRH (corticotropin releasing hormone)
- CRHR1 (corticotropin releasing hormone receptor 1)
- CRP (C-reactive protein)
- CTLA4 (cytotoxic T-lymphocyte associated protein 4)
- ACE (angiotensin I converting enzyme)
- FCER1A (Fc epsilon receptor Ia)
- GC (GC vitamin D binding protein)
- HDC (histidine decarboxylase)
- HLA-DRB1 (major histocompatibility complex, class II, DR beta 1)
- HNMT (histamine N-methyltransferase)
- IGHG3 (immunoglobulin heavy constant gamma 3 (G3m marker))
- IL1A (interleukin 1 alpha)
- IL1B (interleukin 1 beta)
- NTS (neurotensin)
- NTSR1 (neurotensin receptor 1)
- PDCD1 (programmed cell death 1)
- PRL (prolactin)
- PTGER4 (prostaglandin E receptor 4)
- SYK (spleen associated tyrosine kinase)
- TAC1 (tachykinin precursor 1)
- TGFB1 (transforming growth factor beta 1)
- VDR (vitamin D receptor)
- VIP (vasoactive intestinal peptide)
- PTGDR2 (prostaglandin D2 receptor 2)
- TFIP11 (tuftelin interacting protein 11)
- PTPN22 (protein tyrosine phosphatase non-receptor type 22)
- SIGLEC8 (sialic acid binding Ig like lectin 8)
- CRISPLD2 (cysteine rich secretory protein LCCL domain containing 2)
- MRGPRX2 (MAS related GPR family member X2)
- CCR2 (C-C motif chemokine receptor 2)
- LINC02210-CRHR1 (LINC02210-CRHR1 readthrough)
